Billuart-type X-linked syndromic intellectual developmental disorder
Xenopus tropicalis, Alliance of Genome Resources disease annotations

A syndromic X-linked intellectual disability characterized by moderately to severely impaired intellectual development, cerebellar hypoplasia, and seizures that has material basis in mutation in the oligophrenin-1 gene on chromosome Xq12.

Identifier: DOID:0080311
Synonyms: MRX60; MRXSBL; OPHN1-RELATED DISORDER; X-LINKED INTELLECTUAL DISABILITY-CEREBELLAR HYPOPLASIA SYNDROME; X-linked mental retardation 60; X-linked mental retardation with cerebellar hypoplasia and distinctive facial appearance
Parent terms: is a syndromic X-linked intellectual disability
Evidence codes: IEA electronic annotation

Associated genes (4):
- arhgap10 (Rho GTPase activating protein 10): implicated via orthology, IEA based on Graf (Dme)
- arhgap26 (Rho GTPase activating protein 26): implicated via orthology, IEA based on Graf (Dme)
- ophn1 (oligophrenin 1): implicated via orthology, IEA based on Graf (Dme), OPHN1 (Hsa)
- arhgap42 (Rho GTPase activating protein 42): implicated via orthology, IEA based on Graf (Dme)
